Organism: Homo sapiens
Source: Harmonizome dataset ENCODE Transcription Factor Binding Site Profiles
Set type: transcription factor binding site profile
Association: gene-transcription factor binding site profile associations by binding of transcription factor near transcription start site of gene in cell line
Measurement: transcription factor DNA-binding by ChIP-seq

Genes (1930):
GJC3, DNTTIP1, CBX4, SH3GL1, ZNF501, CPED1, DEFB112, TRAF3, ZNF251, ATP6V1C2, GADD45GIP1, ITGA5, MIR518B, AJM1, SNRPA, DEUP1, KIAA1143, PROC, ATAD2, CD34, HS3ST6, CBY1, PSPH, CBY3, PPP1R1B,
MIR30C1, ANKRD54, PIK3CG, PCYT1B, TBC1D20, SLC67A1, MORC3, VSNL1, CAPN3, MLF1, LINC00163, AURKAIP1, CFAP276, CEACAM18, OTUD6A, MAML1, MECP2, MIR558, CELSR3, MIR126, GANAB, SYT7, EIF4A3, SARS1, MAP2K2,
MET, MIR656, ST7-OT4, SPACA6, SNORD48, FUNDC2P2, SLFN12L, ATP10A, SAT2, AQP9, STOML1, FAM180B, MIR125A, TYRO3P, KRTAP20-4, ECM2, RNASEH2A, NDC80, ZNF786, ALKBH5, WDR26, ANKRD53, S100A1, OR7E2P, DDX28,
KLF11, LLGL1, HSPG2, DPYSL5, USP33, CRACD, MIR553, KPNA6, SLC7A5P2, CATSPER1, NR1H3, PSTK, GHRLOS, CLCN2, GPI, TPRG1L, CPLX3, AGL, KRT73, LINC00470, ITGB1BP2, MROH7-TTC4, ELP5, MDS2, SLC25A22,
UVRAG, CCDC110, GARS1, RASGRP3, VN1R4, SNORA19, OR2K2, BATF3, ZNF853, TRNT1, KIF5B, FMOD, BAG4, COG1, CCNY, ZNF473CR, DDHD2, TAS2R46, PYGB, RTCA, OSGEP, MIR1185-1, LATS1, MIR154, NFKBIB,
CCS, S100G, CLPSL1, TOR1B, TCHP, LRRC8A, CORO7, RIBC1, OR5B17, CHDH, MIR762, TREM2, CARHSP1, MIR610, IGFL3, NKAPL, AQP3, FAM76A, MIR608, MOS, CELA1, SNORD121B, SSH1, ADORA3, TP53INP1,
MYD88, OBP2A, DLG2, USP5, DSCR4, NCAN, MIR4748, MIR518F, HARS2, LOC401320, ATP2A3, TAPBPL, FGF8, RYR3, LGALS14, ALOX12B, CCL1, GSDMB, QRICH2, ZNF578, CFAP144P1, THRA, RAP1B, RPL10A, MIR376A1,
LSM1, CNOT11, ALAD, BTRC, RPL13AP6, PLXDC1, SNRPE, MIR765, DNLZ, PKP3, TMEM126A, MIR376B, PTPN11, LOC441242, THUMPD3, TUSC2, SNORA15, MIR517A, CD276, HIGD2B, ING3, NBAS, CDC73, GATAD2B, OR2A4,
CLN8, SNORD114-17, LORICRIN, VPS13B, MIR648, MIR409, ORMDL2, MIR433, IL32, LILRA5, SRM, KRTAP6-1, TAF7L, PTGFRN, KDM5B, CCL2, KDR, MIR371B, TMEM41A, PHF1, IL16, PPP1R13B, RHCE, EPHA10, SNORD114-27,
WDR70, TLK1, CASP9, KIF15, GUK1, CD151, PIGF, FAM86C2P, MT1G, MIR1322, NSMCE2, CALM3, MIR196A1, FAM50A, HDAC6, LMBR1, TMEM240, TMC5, MIR630, UBN2, GARNL3, MBTPS1, NME3, MIR4287, BDH2,
CTIF, CFD, MIR3671, DGKZ, FBN3, MIR377, HYAL1, KRT27, HUWE1, HAX1, VAPA, KRT8P41, SART3, ACTMAP, MIR520A, HAS3, ZNF155, MBOAT7, HEYL, SPATA21, SNN, ELAVL3, UCMA, OR51V1, MIR539,
CDKN1C, NPTN, SPATA31J1, MIR939, MRPS25, KRTAP1-1, FAM13B, MIR4294, USP49, RIPPLY3, GET3, PAEP, OR51Q1, FGFR3, SHISAL2A, TMEM126B, LRRC25, TM6SF2, CTRL, CRISP3, ETHE1, TLR2, RALGAPB, BID, C9orf78,
ARHGAP35, MIA-RAB4B, MIR1184-2, NFKBIE, SPDYE3, LIN52, KRT222, TNS1, H2BC10, TUBA4B, GOLGA4, C12orf76, TFR2, ASPG, EME2, MIR101-1, ANGPTL4, HOXC8, KCNJ14, PAPOLG, RHOC, PGGHG, TCF12, CD1D, CYP27C1,
CCDC12, REC114, ZNF791, MED1, OR2B6, PHTF1, ANGPTL2, SLC9A3, OR5A2, SLC7A10, ASGR1, TPPP, SLC30A2, MAPT, PIK3R4, PLAC8L1, MIR410, MIR4703, PIK3R3, FXYD6, SLC37A1, RUFY1, WHAMMP3, EDC4, DAND5,
EEF2K, TYMS, SUMF1, UTP14A, ACAP3, VPS13A, LOC729950, CREBL2, MIR23A, JTB, ZNF470, ZCCHC7, MYL2, TSSK6, RNASET2, ZC3H6, PRELID1, SAA4, APOLD1, LOC253044, BORCS8, TXNDC11, LRRC37B, MIR323B, ADH1A,
RREB1, ALOX15, OR10J3, KPNA7, ERLEC1, CORIN, MCOLN3, UBE2A, HSPA4, GABPB1-IT1, LINC01590, FARP2, DSCR10, MTG2, MPZL2, LMLN, MAST2, HADHA, C1orf220, SNORD114-26, HOXB2, MIR320C2, STARD3NL, SNORD114-3, SPATA31G1,
METTL18, CHCHD6, MIR4647, SNORA59A, SCN8A, SNORD50B, GMPR, HSPA9, SARNP, ZBED5, NFIX, CRIPT, DPF2, MRPS31, RPL39L, MINK1, TRIM50, ASPHD1, MEF2C, FBRS, AIMP2, DXO, FRZB, MGAT4B, MISP,
RABL2A, EPB41, PRR12, MBD3, GJC2, TJP3, HSPA7, IL5RA, MRPL45P2, ETFB, SYAP1, SLC2A10, SLK, SLC67A1-AS, SNORD114-15, PTGES2, NAA15, TRRAP, TM7SF2, SPACA4, TRIM4, ANLN, AGBL2, CYTH2, ANO1,
CIB4, DCST2, CXCR6, IL21R, KLHL41, ATRX, ARPC4, MIR373, FNDC7, KLK13, SAFB, EPHX3, STAC2, AURKB, MIR134, TSEN34, THOC2, SLC7A6, MUC17, LOC100379224, CDC42EP4, RFXANK, RNASEH1, PRRG2, KLLN,
EPC1, DHX8, CNOT10, HMX2, PAX3, SORT1, BOP1, ATOH7, TEDC2, CLCF1, ARPC4-TTLL3, ESYT3, SNORD114-23, GAPDH, CLDN5, FLJ12825, MIR30E, LOC146513, SNORD114-18, FNBP1, SNORD63, RTN4R, PTPRA, RSPO1, NMRK2,
NCOR1P1, CCT6A, POTEE, KLB, TCAM1P, MIR520B, BIK, NPY1R, MIR487B, BRICD5, TRIB3, MIR300, MIR3908, CWF19L1, TST, RIDA, LOC100288123, RNU11, NPRL3, MIR3187, MAU2, PAQR4, MIR23AHG, NOVA2, H3C8,
KLRA1P, INO80E, USP20, SNORD113-4, DDX56, SGSM2, RDH13, LDLRAD2, GNG2, TCHHL1, SPINK4, MIR27A, DLX5, WNT2B, GRK6, ZNF582, UBAC1, LOC100272217, H2AZ2, REEP1, WDTC1, PADI4, KYAT1, UROS, CRELD1,
ANKMY2, KAT6A, NR1H2, ZC3H12A, CYP4Z1, MT1X, SMCO3, SERHL, MIR3978, SPEM2, NHP2, AVP, WDR13, EFNA4, MAB21L4, FLAD1, TALDO1, CCT6A2P, MDN1, MAP7D1, AHCYL2, MIR668, LINC00479, BCL7C, MIR541,
HLCS, INGX, ZNF595, KIR3DL3, KLF17, MIR4678, SACK1F, MROH7, TOMM7, HIF1AN, OR10J1, CMTR1, FCGBP, ARHGAP27P1, NPM3, TMEM43, SNORD114-14, MIR615, SNORD114-13, MIR3609, TOR2A, ACER1, DYNLT5, CCDC174, BANP,
LOC283731, CRAMP1, TRMT13, STARD7, PASK, FANCD2, IRGQ, TCOF1, LOC339529, MRPL4, LIM2, UBAP2L, PKP1, LTC4S, TMPRSS4, C8orf58, RLF, PDE4A, LOC574538, SLC22A20P, LCOR, DEPDC4, UQCC1, RIGI, TRMT6,
NUP153, MIR518C, LINC00852, SRRM4, CMTM5, CTAGE9, EXOSC10, ST20-AS1, PIWIL1, KRTAP6-3, MEG8, LAT2, S100A3, KRT28, AGPAT5, PINK1, LOC100506472, RUFY2, SP5, TMED2, YPEL3, RRM2, FAM149B1, ZNF586, ACTR2,
TRH, RIMBP3, RPS6KA2, APOBEC3H, DTX2, MSANTD3, THRAP3, GARIN5A, DBT, SHCBP1L, LILRA4, NIPSNAP3B, FLYWCH1, IL37, LOC100505666, NIM1K, CDC42BPG, AXIN1, PSMF1, KIFBP, ZNF408, NNAT, ATP6AP1, CSTB, UBR4,
TLCD3A, TANGO6, SKI, CIDECP1, CPTP, C22orf39, DESI2, ZNF805, GLB1L, DHX30, LRRC55, OSBPL6, FBF1, IL15RA, TUT1, TTC27, CCDC167, TMEM270, METTL4, NRBF2, ARL4D, NCKIPSD, LINC02716, NUDT3, CALR,
DCPH1, GRB7, OR1B1, CBX1, MKRN2, SNAR-B2, SSR4P1, ZC3HAV1L, UFD1, AGBL5, SLC25A1, KRTAP20-2, SLC6A6, GHRL, TRIR, BCAR3, TTC5, ELANE, SCYL2, SYNE2, RHOT2, CCSAP, VPS28, CBX7, TENM1,
MRE11, MIR1185-2, LGALS3BP, LYRM9, SLC7A5, TAS1R1, CHRNG, MAPRE1, PFKFB3, TUBB6, TADA3, RGP1, TP53TG5, CATIP, MRPL55, CEBPA, ZFYVE9, GMNN, SMIM8, ZNF596, ADO, SPRED1, KCNK16, MROH1, HTR1D,
PIP4K2A, LRRC69, MIR3128, IGF1, TNNC1, VAMP2, IL17RB, SNORD114-6, UBE2L3, NDUFS7, MATCAP2, MIR658, SSB, MAP3K13, MKNK2, CHRNA4, KRTAP2-1, ANKRD49, LFNG, MIR5047, MLN, PLPP5, F2, LOC100505658, NDUFC1,
KRT38, MIR376A2, CALU, PLD6, MIR372, JOSD2, CCNH, VASN, UBB, FRAT1, OR5AN1, CYP4X1, SSX4B, ILRUN, FLJ22184, CARD14, PATE2, HSF1, CDK5R2, TYMSOS, DDX11L2, ARHGAP27, CHCHD1, PCMT1, DOT1L,
RAB24, TLNRD1, IQUB, MIR3155B, BLM, STK11, THEM4, AGAP6, BIN2, SNX9, CASTOR3P, USP42, CHGB, HACL2, OR51I2, MAEA, LOC151484, PFKL, EPS15, CHRNA2, STEAP2, GRPEL1, CRACR2B, CD27, SNORD114-25,
LINC00184, HYI, LDLRAD1, RPS2P32, MIR3646, GUCA1B, C5orf24, OXNAD1, NAT10, ATRAID, OR52B2, TBC1D16, RAB31, MPST, BBS4, SNORD114-28, CASKIN1, RBBP8NL, MIR1288, SPAG7, RNFT1, CDH13, S100A11, ARF5, SMCR5,
MLST8, UTP4, ZNF226, SFMBT2, MMP11, NDUFV3, KRT31, WDR47, PSMB10, NRM, CRYBG2, ATAD3B, RRAGA, LOXL2, STXBP3, PRSS53, FAR2, ZNF649, GTPBP4, RAB1A, EGF, CLK1, MARCHF2, KCNQ2, SNORD114-1,
ST7, LRRC71, STXBP5L, SNX11, NONO, KCNG4, SPACA7, PHF13, ABCA7, TNNT3, PLA2G12A, TMEM222, CHRNB2, CROCC, ARPC1A, ST20, BTN2A2, RBM5, MIR1184-3, KRTAP22-1, CEP76, MAMDC4, SYK, ZHX1-C8orf76, BCCIP,
MIR761, CDRT15P1, MAPK8IP1, KCTD17, IBA57, TSLIG3B, PHLDA2, ECD, SLC5A7, KCNC4, PCLAF, ZNF197, PHRF1, PTPRN2, MIR655, GABPB1, OLFM1, SLC29A1, ADH4, LCE6A, HAUS8, SASS6, DRD4, SIK2, MAS1,
DAO, LOC100129148, DDOST, RNASE11, PKM, SLC35E2A, FKBP1AP1, SNORD114-24, SEPTIN2, CORO7-PAM16, PEX39, NAA80, HPX, STRA8, STAT3, CHTF8, NPAS4, TNK2, EVI5L, CERS4, MIR4420, BORCS8-MEF2B, PPCS, MLH1, CHP2,
TTC23L, CFHR5, ARHGAP1, BNIP3L, SNORD91B, LCE5A, CBR1, ZNF543, CCL16, PIAS4, LGI3, MASP1, SNORD52, ZDHHC9, CAPRIN1, RPF2, DMAC2, SSC5D, RPL41, PITPNM2, ATP11A, GJA10, SFTPC, GATAD2A, MIR4489,
ATP5MG, BET1L, MYPN, LRP3, HOMEZ, PIK3CD, MADCAM1, EIF3L, SNORD114-4, FARSB, DTNB, MICALL2, UBXN11, NR2C2AP, COL5A3, ZNF707, MFAP3, FGF17, LETM2, DNAAF4, CHRNA10, FAM151A, MIR1206, NOL9, BMPR1A,
MIR99B, COX8A, TNFRSF18, NUAK2, DDAH2, PLXNA4, OTUB1, FLJ37035, TRPM2, PPP1R16A, XPNPEP2, SNRPD1, COL5A1, HERC4, GATAD1, BCL7A, SPATS1, AZU1, SBNO1, SNAR-D, MIR644A, KRTAP20-3, POTEM, MIR526A1, SRSF3,
TIMM29, S100A7, PRR5, LOC153684, SLC4A4, KRT10, NDUFAB1, LIAS, INTS11, ASPDH, MIR519D, NIPSNAP2, SLC25A51, CCL27, MIR181B1, CAD, PRDM8, ZNF266, LAMB2, RARS1, KMO, CENPS, ETF1, GATA1, SERTAD3,
BRD4, RIPK4, ZAN, NOSIP, CDC34, MANEAL, LENG1, DMTN, RPL9, TRIP4, EXOSC1, ZNF628, CEP104, PYCR3, MIR454, SCG5, HBG1, RBM14-RBM4, ZNF577, CA7, VPS29, G0S2, BARX2, FANCG, C1QL4,
MIR3155A, ERAS, NOLC1, MRPS34, GTF2F1, TMEM220, MEMO1, MSS51, F10, TAFA3, STK16, LINC00511, ACTL6B, FUT6, ALKBH7, PPRC1, F8A2, SETX, LOC653486, KCNK17, NFE2L1, PRKCB, CELA3B, ZPBP2, C1orf115,
ROPN1L, FRG1BP, CCDC89, JAK2, ETV4, QSER1, HNRNPU, ZNF875, FPR2, RASGRP1, LRRC8E, EPHX2, SCARNA15, PLEKHM3, PSKH1, GIMAP2, PLAC9, GANC, EN2, MEFV, MAP3K21, POLA2, TYRO3, PTEN, ATOX1,
ZSWIM8, KRTAP22-2, ZNF224, GLRX, UGGT2, NRSN2, NMBR, EPO, SEZ6L2, ACSM3, DNAH12, SOD1, PCBP4, PML, MPZL3, ATG4D, HYAL3, LPIN1, TAOK2, POP1, KCNQ4, DDX17, FAM53A, DKFZp451B082, FAM114A2,
BCKDK, EPM2AIP1, PIGQ, LOC143666, SNORD114-5, PRDX2, SNHG5, NEU1, PODN, SLC25A42, MIR181A1, MAGOHB, TMA7, MIA, MYL12A, MIR3064, CD177, PI4KAP2, MIR4660, PTBP3, SNORD50A, MST1, PA2G4, LARP1B, SYNM,
TCHH, DISP2, CPNE2, ANGEL1, SAFB2, SIGLEC6, STOM, DIAPH1, NKX6-3, OR51B2, RDM1, TPSD1, SIRT4, DSCR8, USP4, MIR4783, RAB40C, PRTG, MATN2, MIR2117, NOXO1, MIR4462, CCL7, CACNG2, UBE2Q2P2,
TTC36, SPX, TAF1C, SH3BP1, MIR485, DNAAF4-CCPG1, MT1IP, MIR4523, MLX, DENND1C, CCL5, SNORD114-2, GALNTL5, MIR369, WNT10A, CRISP2, USP36, CDC45, UQCR10, UTS2, TMEM256, TDRD10, FGF11, ZDHHC16, ARHGEF4,
CAPZB, PLA2G5, CCND3, MIR4659A, LZTS2, DNAJC22, CCL11, RGS3, SLN, OST4, ZBTB18, MIR493, SAA2, CMBL, PRKDC, MIR526B, CECR3, KRTAP17-1, PSMB3, PIERCE1, TMEM186, MIR769, NOTCH2NLA, HADHB, PLEKHA4,
SCNN1D, GAS2L1, HCK, IDUA, ZNF223, ABHD5, CYSTM1, EDRF1, MIR4656, IFITM5, MIR519B, IZUMO2, BIN3, ABCG8, SLBP, PVALB, PROB1, NRN1L, KRT74, MIRLET7F2, SLC25A5-AS1, GRIPAP1, FIRRM, ISCU, EEF1A2,
HK3, FAM110D, IER5L, OR10R2, MCM4, PLOD1, SVOP, GIMAP5, TADA2A, PPP1R1A, RSPH1, HOXB6, COPE, HOXB1, UBXN6, SQSTM1, CNOT3, TMEM25, TMEM187, ABCG5, MYO9B, PIGG, PSPN, NSD2, EMC3,
KRTAP16-1, LINC00112, LOC729970, RAB4B, VPS37C, ADGRF4, JOSD1, AGAP5, HBG2, TEX261, KRT1, CD9, NDEL1, CCDC61, HDLBP, IGFL4, MIR3620, UBALD1, SBNO2, IL10RA, H2AC8, ISLR2, RBM14, GNB3, RASA4,
MIR101-2, RFX3, RAB42, CMTM2, CEP290, EDEM1, ATXN7L1, CHMP7, EEF2, CETP, LRRC52, CDHR3, SNORA59B, AHRR, OR1F1, MIER3, RILPL1, MIR3661, SLX4, BUB3, DROSHA, RER1, LCN1, ACACA, H2BC5,
MINPP1, PCNX3, NHERF2, ZNF718, KIAA2013, RRP15, SLC25A33, ANK1, CCNB1IP1, FAM217A, CNN3, SNORD126, IDI1, RPL23AP53, ST7-AS1, RPL23AP7, LOC375196, TNRC6A, NOS2, SYDE1, MLXIP, MIR4468, ZNF490, PRMT1, CORT,
SIRT2, FARP1, CCDC87, CAPS, RTN4RL2, RMND1, TSR1, OR51M1, HCFC1, SERPINB9, CRTC2, AFF4, LOC645752, ACP7, TMEM145, LRRC39, BCAS2, TOE1, LOC100129316, MIR1238, UFSP2, DNAJC25-GNG10, CTSB, YTHDF1, CFAP410,
ELK4, DAZAP2, CCDC120, HARS1, CD244, DERL2, TOLLIP, MORN1, ZSWIM4, CDC23, CHAF1B, NDUFB9, SEMA3B, PELI3, RSPRY1, HHEX, ZNF212, LTAP1, SIGLEC10, MMD2, RBX1, LCTL, GCC1, LINC02693, LOC374443,
ZFAND5, PGLYRP1, GLRX2, DLL4, RSPH9, ZSCAN26, CCDC140, MIR4535, CAPN15, RNF126P1, TMED1, PLEKHG5, GRWD1, ZNF548, SSX4, C19orf38, DNAAF1, IGF2R, PROCR, NKPD1, DSPP, PGAM1, MAPK8IP3, HAUS6, CCDC24,
RGN, CCL15, SRRM5, ACP1, MIR431, TMEM250, IL4, SETD7, H1-8, FUBP3, LAYN, OBSCN, LUC7L, CD320, MIR1184-1, SUMF2, MAD2L1BP, MIRLET7E, ZFYVE1, CDKN1B, MARCO, APLNR, RAB4B-EGLN2, ENOSF1, INO80,
ZNF428, NAP1L4, C1QTNF6, FLJ45079, LOC284837, LIMS2, LINC00485, DNAAF3, MIR1229, PMS2, AHCY, PTK6, SNORA54, ISYNA1, PCSK1N, OR10Z1, IL34, CASTOR1, TNFRSF4, BEST4, POLR1E, SCGB1C1, CD2BP2, NPY5R, PDE4C,
KISS1R, PFN3, TP53BP2, ZNF684, UBE4B, COL16A1, ACTR6, CCDC51, DPH3, RNF123, LETM1, TSEN2, TPM3, SPACDR, EGR1, CCNQ, SMARCA4, ASAH2, AHNAK, DCLRE1C, RCOR1, RAB11B, C1QTNF12, INTS1, COPS4,
PPP1R7, TMEM141, MIR889, PGA3, ZNF469, TAOK1, SMC1A, TOPORS, WASHC5, CREBZF, CDCA3, PPP2CA, SMCP, OR6P1, PSME3IP1, IFFO2, RNASE12, MIR3202-1, MGARP, PDF, ZSCAN23, CDK7, GJB1, FXYD6-FXYD2, H4C6,
PUSL1, MIR3654, SIPA1, TMEM9, KRTAP20-1, P4HTM, LOC493754, CDC7, TMEM212, PSMC3, ASB3, SPI1, ZNF483, CLCA3P, RNF10, TMEM130, GREB1L, KRT32, NANOS1, CUL2, HSDL1, HBB, CHD1, PXN, PTDSS2,
EMC10, ERICH4, MRPS2, PEAR1, SYF2, CYP2B7P, NTN3, TULP3, LENG9, OR2AT4, STX4, MIR4256, COMP, GATA5, CHCHD4, GPR37L1, KRT35, CLDN4, HSPB3, DAGLB, ELAPOR1, SKP1P2, BSDC1, UTP23, RNF4,
ITGBL1, SNORD91A, TLR9, TRANK1, MGAT4A, PPIA, S1PR5, TMEM87A, RAD9B, MCOLN1, SLC9B1, MIR4659B, ANXA7, CCDC40, POLR2D, HIRIP3, DHRS13, GFOD2, TMEM256-PLSCR3, PRSS16, ZNF281, ZFR, KLF2, CTDNEP1, CDC14B,
LOC100129083, TMPRSS11GP, SLC13A3, BFSP1, HOXB8, SCARNA8, SLC34A1, MCM8, APOL4, CRCT1, MIR525, MACROH2A1, NISCH, BZW2, TATDN1, PAFAH2, NT5C1A, ARL15, EIF4EBP2, MIR4292, WFDC3, CD5, PLEKHB1, SNORA71D, TRPV1,
ASPRV1, RNF41, ZNF721, MGA, NECAP2, GBA2, LPCAT1, PLPPR3, FBLIM1, IFT81, TMPRSS9, SLC37A3, MIR98, MSRB2, SPINT1, GFM1, OR10H4, PPM1J, LY9, YWHAE, ZCCHC3, TTLL3, TNFRSF25, MIR1178, IFITM2,
PGP, PIDD1, DNASE1, MDC1, VASP, LINC00235, TEX101, ZMAT5, POLM, ALKBH3, WDFY4, ADAD2, MIR3156-3, AAR2, CENPS-CORT, C5orf52, RHBDF2, SETD5, POFUT4, PLLP, ISL2, ABCB1, LSM4, NAT14, MIR382,
PICSAR, SCRN2, PRKCD, LILRA1, MIR4519, MIR3649, MIR1-2, KHK, EFHB, DRC9, FKBP1A-SDCBP2, ZNF576, DHX36, LOC400958, DAZAP1, CDC27, F8A1, GIT2, DNAJC25, MIR524, S100P, MED24, TERB1, ZNF564, SPDYE8,
BLCAP, HTR3B, CROCCP3, MIR659, MIR504, IMPDH2, ASB8, CLEC14A, PFKP, GRHPR, H4C7, MAF, ADGRE5, ZBTB7B, MIR412, CYP2W1, HSPA12B, SKP1, SPOCD1, CDH16, CORO2A, CREB3, OR4D9, NDUFA13, CDKAL1,
NUP155, NBEAL2, ADARB1, DYNC2LI1, AFP, VAMP4, DLX6, UPK3A, MIR486-1, TXNDC15, AGO3, EIF3G, H2BC8, DDC, MMP28, SLC6A17, ZMAT2, ADPRHL1, THAP3, DRC8, RNF14, CCM2L, FKBP1A, RAC1, KIR3DX1,
IGF2BP3, ACAN, SIT1, MUTYH, THTPA, TMEM72, IWS1, MIS12, VASH1, CD40, LOC644961, SNORD114-7, MIR654, ZHX1, CUEDC2, DSCC1, RAB12, SNED1, ST20-MTHFS, CKM, MATN1, PLK5, CHRNB1, MT1H, PMM2,
MIR3658, COQ5, PIP4P2, GDI2, MIR3198-1, CYP4A22, DHX33, TAS1R3, EIF4H, SULT1C3, DFFB, CYP3A7, GTPBP2, WASHC2A, APOC1P1, KRTAP6-2, H3C6, TRAPPC3, CTR9, FOXE1, LOC90246, MAP2K7, IGFALS, COPS7A, MSRB1,
LOC100129034, SAA2-SAA4, DNAJC10, ZNF225, ZMYND12, MIR217, MIR24-2, DUS2, MYH14, MIR1234, ADCK5, MIR4672, TSKS, MIR127, CD52, MAP3K20, SNAR-B1, LOC339298, GNG7, RNF220, MIR376C, AIRIM, OR10X1, SCD, MIR1225,
H3C7, HRNR, ZC3H18, MIR520C, FOXF1, PRKAA1, MAP3K11, DCST1, YIPF2, DHX32, CCDC154, MIR523, MIR3668, KRT81, RDH8, MIR4314, SNHG32, MIR4729, R3HDML, LCE1A, YY2, KRT36, TAF15, MIR1208, ITPK1,
TMEM45B, ADGRV1, SPATA9, TP53RK, SNORD114-19, MIR208A, IPO7, ACVR1B, LOC100133286, TEX56P, FAXDC2, CIAO3, SERINC2, MYO1C, IL6R, WDR4, S100A6, GRAMD2A, CTSV, MIR487A, DDX49, STK17A, P2RX7, ITGAD, CDCA8,
PRX, KREMEN2, MIR3202-2, DIRAS1, TUBA4A, NAB1, FKBP6, NALCN, MIR371A, PHGR1, SUGP1, SNORD114-16, EHD1, ADGRF2P, MRPL58, MIR4296, NDUFV2, SNAPC4, C5orf22, MIR381, KLK14, GDI1, PHYHD1, APEX1, MINDY3,
PRUNE2, LOC253573, LOC145783, ALDH6A1, CARMIL2

Gene list: POLR2AphosphoS2_K562_hg19_2
